Infection associated neutropenia
Homo sapiens, Human Phenotype Ontology gene annotations

Transient neutropenia caused by an infection, such as with a virus, bacteria or protozoan.

Identifier: HP:0410256
Parent terms: is a Transiently decreased total neutrophil count

Genes with this phenotype in their diseases (1):
- CLPB (ClpB family mitochondrial disaggregase): 3-methylglutaconic aciduria-neonatal cataract-neurologic involvement-congenital neutropenia syndrome (ORPHA:445038, frequent)
